Organism: Homo sapiens
Source: miEAA, NPInter precursor

microRNAs (2):
hsa-mir-99b, hsa-mir-99a

microRNA set: C6orf1
